Disease: hypertrophic cardiomyopathy 15
Species: Homo sapiens
Database: GenCC gene-disease validity submissions
Identifier: MONDO:0013200

Genes (1):
- VCL (vinculin): limited (autosomal dominant, Ambry Genetics); limited (autosomal dominant, Labcorp Genetics (formerly Invitae)) PMID:11815424 PMID:16712796

Shown not to apply (1):
- VCL : disputed evidence (autosomal dominant, PanelApp Australia) PMID:11815424 PMID:17097056
